WP439 Insulin Signaling
Rattus norvegicus, miEAA, miRWalk Pathways mature

microRNAs (13):
rno-miR-128-3p, rno-miR-132-3p, rno-miR-133a-3p, rno-miR-133b-3p, rno-miR-144-3p, rno-miR-146a-5p, rno-miR-21-5p, rno-miR-24-3p, rno-miR-290, rno-miR-320-3p, rno-miR-378a-3p, rno-miR-384-5p, rno-miR-494-3p
